Organism: Homo sapiens
Source: Probes & Drugs

Targets (33):
- AKT1 (AKT serine/threonine kinase 1): biochemical pActivity 6.9
- AKT2 (AKT serine/threonine kinase 2): biochemical pActivity 6.4
- AKT3 (AKT serine/threonine kinase 3): biochemical pActivity 6.4
- AURKA (aurora kinase A): biochemical pActivity 5.2
- AURKB (aurora kinase B): biochemical pActivity 6.1
- CAMK2B (calcium/calmodulin dependent protein kinase II beta): biochemical pActivity 4.53
- CDK1 (cyclin dependent kinase 1): biochemical pActivity 5.1
- CDK5 (cyclin dependent kinase 5): biochemical pActivity 5.1
- CHEK1 (checkpoint kinase 1): biochemical pActivity 5.4
- CHEK2 (checkpoint kinase 2): biochemical pActivity 5.7
- CSNK1A1 (casein kinase 1 alpha 1): biochemical pActivity 4.42
- DAPK3 (death associated protein kinase 3): biochemical pActivity 6.2
- KDR (kinase insert domain receptor): biochemical pActivity 5.1
- LIMK1 (LIM domain kinase 1): biochemical pActivity 6.1
- MAPK1 (mitogen-activated protein kinase 1): biochemical pActivity 5.1
- MARK2 (microtubule affinity regulating kinase 2): biochemical pActivity 5.5
- MARK3 (microtubule affinity regulating kinase 3): biochemical pActivity 5.5
- MYLK3 (myosin light chain kinase 3): biochemical pActivity 4.55
- PRKAA1 (protein kinase AMP-activated catalytic subunit alpha 1): biochemical pActivity 5.6
- PRKACA (protein kinase cAMP-activated catalytic subunit alpha): biochemical pActivity 7.9
- PRKACB (protein kinase cAMP-activated catalytic subunit beta): biochemical pActivity 7.3
- PRKCA (protein kinase C alpha): biochemical pActivity 4.5
- PRKCD (protein kinase C delta): biochemical pActivity 6.3
- PRKCG (protein kinase C gamma): biochemical pActivity 5.5
- PRKCZ (protein kinase C zeta): biochemical pActivity 5.5
- PRKD2 (protein kinase D2): biochemical pActivity 6.0
- PRKG1 (protein kinase cGMP-dependent 1): biochemical pActivity 6.31
- ROCK1 (Rho associated coiled-coil containing protein kinase 1): biochemical pActivity 6.7
- ROCK2 (Rho associated coiled-coil containing protein kinase 2): biochemical pActivity 7.1
- RPS6KA3 (ribosomal protein S6 kinase A3): biochemical pActivity 6.3
- RPS6KB1 (ribosomal protein S6 kinase B1): biochemical pActivity 7.8
- SGK2 (serum/glucocorticoid regulated kinase 2): biochemical pActivity 6.0
- STK3 (serine/threonine kinase 3): biochemical pActivity 5.1

Compound: H-89
